Gene set: T cell receptor signaling pathway (GO:0050852)
Species: Danio rerio
Database: FishEnrichr library GO Biological Process 2018
Set type: genes annotated to a Gene Ontology biological process

Genes (27):
si:dkey-169i5, itk, malt3, malt1, si:ch211-215c18, zgc:194627, zgc:172120, zgc:123297, tec, si:dkeyp-69c1, fynb, si:dkey-192g7, si:dkey-208m12, btk, cd276, si:dkey-71p21, LOC797620, fyna, zgc:153911, si:dkey-222p3, ube2nb, themis, cabz01076234.2, cabz01076234, vtcn1,
zgc:162154, thy1
